SPOCK3 (Homo sapiens): relations recorded in curated interaction databases

SPOCK3 interacts with CREB3 (IntAct/BioGRID) [PMID 21516116]; MMP14 (BioGRID/HPRD) [PMID 11751414]; MMP3 (BioGRID/HPRD) [PMID 11751414]; SNCA (BioGRID) [PMID 36634849]; SPOCK2 (BioGRID/HPRD) [PMID 12810672]; TNIP1 (IntAct/BioGRID) [PMID 30561431].